Tirofiban Action Pathway
Mus musculus, PathWhiz, Enrichment Map gene sets

Identifier: PW000293
Note: members projected from human orthologs

Genes (2):
- Itga2b (integrin alpha 2b)
- Itgb3 (integrin beta 3)
